Other nondiabetic retinopathy
Homo sapiens, Enrichr library PheWeb 2019

Set type: genes mapped to variants associated with a trait
Resource: http://pheweb.sph.umich.edu/

Genes (24):
ADD2, ANO1, ATG7, CD1A, CD1B, CD1C, CD1E, DIRC3, DLGAP2, DUSP5, IGHV4-39, LARGE1, MAT2A, NDRG4, NDUFA10, OR10T2, OSR1, RNF4, SLC19A4P, SLC1A7, TRIM24, VAMP8, XDH, ZIM2
